autosomal recessive progressive external ophthalmoplegia with mitochondrial DNA deletions 2
Caenorhabditis elegans, Alliance of Genome Resources disease annotations

A chronic progressive external ophthalmoplegia characterized by adult onset of progressive external ophthalmoplegia, exercise intolerance, muscle weakness, and signs and symptoms of spinocerebellar ataxia that has material basis in homozygous or compound heterozygous mutation in the RNASEH1 gene on chromosome 2p25.3.

Identifier: DOID:0111515
Synonyms: adult-onset chronic progressive external ophthalmoplegia with mitochondrial myopathy; adult-onset CPEO with mitochondrial myopathy; autosomal recessive progressive external ophthalmoplegia 2; PEOB2; RNASEH1-RELATED CONDITION
Parent terms: is a Progressive External Ophthalmoplegia with Mitochondrial DNA Deletions, Autosomal Recessive
Evidence codes: IEA electronic annotation

Associated genes (1):
- rnh-1.0 (Ribonuclease H1;ribonuclease H): implicated via orthology, IEA based on RNASEH1 (Hsa)
